partial deletion of the short arm of chromosome 3
Homo sapiens, GenCC gene-disease validity submissions

Identifier: MONDO:0016885

Genes (1):
- CHL1 (cell adhesion molecule L1 like): limited (autosomal dominant, Ambry Genetics)
